Relations of Homo sapiens NLRX1 in curated interaction databases, through Pathway Commons

NLRX1 interacts with ACSM5 (BioGRID) [PMID 33961781]; ACVR2B (BioGRID) [PMID 33961781]; ADAM11 (BioGRID) [PMID 33961781]; ATG14 (BioGRID) [PMID 30488027]; BECN1 (BioGRID) [PMID 30488027]; BRINP2 (BioGRID) [PMID 33961781]; BSG (IntAct/BioGRID) [PMID 26186194, 28514442, 33961781]; C19orf38 (BioGRID) [PMID 33961781]; CCR1 (BioGRID) [PMID 33961781]; CD3D (BioGRID) [PMID 33961781]; CD79B (IntAct/BioGRID) [PMID 28514442, 33961781]; CDIPT (IntAct/BioGRID) [PMID 21903422]; CLEC16A (BioGRID) [PMID 36538041]; CLEC2D (IntAct/BioGRID) [PMID 28514442]; COMTD1 (BioGRID) [PMID 33961781]; CREB3 (IntAct/BioGRID) [PMID 26186194, 28514442, 33961781]; CUL3 (BioGRID) [PMID 35563538]; DENR (BioGRID) [PMID 22939629]; DGCR2 (BioGRID) [PMID 33961781]; DLK1 (BioGRID) [PMID 26186194]; ESR2 (BioGRID) [PMID 29509190]; FAF1 (BioGRID) [PMID 28542569]; FASTKD5 (IntAct/BioGRID) [PMID 21903422]; GNAI2 (BioGRID) [PMID 26186194]; GPR182 (BioGRID) [PMID 33961781].
NLRX1 interacts with GPR45 (BioGRID) [PMID 33961781]; GYPA (BioGRID) [PMID 33961781]; HAUS6 (IntAct/BioGRID) [PMID 21903422]; HCRTR2 (BioGRID) [PMID 33961781]; HCST (BioGRID) [PMID 33961781]; HERC4 (IntAct/BioGRID) [PMID 28514442, 33961781]; HSCB (IntAct/BioGRID) [PMID 28380382]; HSPA8 (IntAct/BioGRID) [PMID 28514442]; IKBKB (BioGRID) [PMID 21703539]; IKBKG (BioGRID) [PMID 21703539]; IL1R2 (IntAct/BioGRID) [PMID 28514442, 33961781]; IL2RA (BioGRID) [PMID 33961781]; INS (BioGRID) [PMID 32457219]; ISCA1 (BioGRID) [PMID 33961781]; LDLRAD1 (BioGRID) [PMID 33961781]; LPAR4 (IntAct/BioGRID) [PMID 28514442, 33961781]; LPAR6 (BioGRID) [PMID 26186194]; LRRC25 (BioGRID) [PMID 33961781]; MAVS (IntAct/DIP/BioGRID) [PMID 18200010, 28542569, 35733260]; MBNL1 (BioGRID) [PMID 33961781]; MGARP (BioGRID) [PMID 33961781]; MYC (IntAct/BioGRID) [PMID 21150319]; NLGN3 (IntAct/BioGRID) [PMID 28514442, 33961781]; OSTM1 (BioGRID) [PMID 33961781]; P2RY10 (BioGRID) [PMID 33961781].
NLRX1 interacts with PCDHGB1 (IntAct/BioGRID) [PMID 28514442, 33961781]; PCP4 (BioGRID) [PMID 33961781]; PIK3C3 (BioGRID) [PMID 30488027]; PINK1 (BioGRID) [PMID 33961781]; PRDX3 (IntAct/BioGRID) [PMID 21903422]; PVR (IntAct/BioGRID) [PMID 28514442, 33961781]; RIGI (BioGRID) [PMID 32513696]; RIPK2 (BioGRID) [PMID 36736316]; SARM1 (BioGRID) [PMID 21903422]; SIRT4 (IntAct) [PMID 25525879]; SPNS1 (IntAct/BioGRID) [PMID 21903422]; TGFA (BioGRID) [PMID 33961781]; TNFSF8 (BioGRID) [PMID 33961781]; TOP3B (BioGRID) [PMID 35748872]; TRAF3 (BioGRID) [PMID 21703539]; TRAF6 (BioGRID) [PMID 21703539]; TUFM (IntAct/BioGRID) [PMID 22749352, 28611246]; UPK1A (BioGRID) [PMID 33961781]; UVRAG (BioGRID) [PMID 30488027]; VSIG1 (IntAct/BioGRID) [PMID 28514442, 33961781].